ceh-83 (Homeodomain-only protein)
Caenorhabditis elegans, GTRD 18.06

Method: at least one ChIP-seq meta-cluster of the factor in the promoter, -1000 to +100 bp from the transcription start site

Bound genes (5):
F36H1.17, mir-51, T03F7.14, T03F7.8, T06C12.16
